Relations of Homo sapiens UPF3B in curated interaction databases, through Pathway Commons

UPF3B interacts with ACACA (BioGRID) [PMID 35831314]; AKR7L (BioGRID) [PMID 33961781]; ALYREF (IntAct/BioGRID/HPRD) [PMID 11546873, 12093754, 35831314]; ARF6 (BioGRID) [PMID 34079125]; ARIH1 (BioGRID) [PMID 27565346]; BCAR1 (BioGRID) [PMID 33001583]; BMI1 (IntAct) [PMID 34316702]; BRD7 (BioGRID) [PMID 30940648]; CAND1 (IntAct/BioGRID) [PMID 21145461]; CASC3 (IntAct/DIP/BioGRID) [PMID 16601204, 18066079, 19478851, 20479275, 22522823, 22961380 and 2 more]; CCDC60 (IntAct/BioGRID) [PMID 28514442]; CCNO (HPRD) [PMID 14527413]; CIAO1 (BioGRID) [PMID 23891004, 37689310]; CIT (BioGRID) [PMID 31586073]; COPS5 (IntAct/BioGRID) [PMID 21145461]; CSNK2A1 (BioGRID) [PMID 35271311]; CUL5 (IntAct/BioGRID) [PMID 21145461]; DCP1A (HPRD) [PMID 12417715]; DCP2 (HPRD) [PMID 14527413]; DCTN1 (BioGRID) [PMID 34079125]; DCTN2 (BioGRID) [PMID 35831314]; DDRGK1 (BioGRID) [PMID 32807901]; DDX39B (BioGRID) [PMID 35831314]; DEFA5 (IntAct/BioGRID) [PMID 28514442]; EFTUD2 (BioGRID) [PMID 28515276].
UPF3B interacts with EIF3B (BioGRID) [PMID 35831314]; EIF3L (BioGRID) [PMID 35831314]; EIF4A3 (IntAct/DIP/BioGRID) [PMID 15361857, 16209946, 16601204, 18066079, 19410547, 19478851 and 6 more]; EIF4G1 (IntAct) [PMID 15361857]; EIF6 (BioGRID/HPRD) [PMID 16169070, 34079125]; EXOSC10 (BioGRID) [PMID 35831314]; EXOSC2 (BioGRID/HPRD) [PMID 14527413, 35831314]; EXOSC4 (BioGRID/HPRD) [PMID 14527413, 35831314]; EZH2 (BioGRID) [PMID 27634302]; FADS3 (IntAct/BioGRID) [PMID 28514442]; FBL (BioGRID) [PMID 34079125]; FXR1 (BioGRID) [PMID 29395067]; FZR1 (BioGRID) [PMID 33306668]; H2BC10 (IntAct/BioGRID) [PMID 25281560]; H2BC4 (IntAct/BioGRID) [PMID 25281560]; H2BC6 (IntAct/BioGRID) [PMID 25281560]; H2BC7 (IntAct/BioGRID) [PMID 25281560]; H2BC8 (IntAct/BioGRID) [PMID 25281560]; HABP4 (BioGRID) [PMID 28695742]; HBB (BioGRID) [PMID 11163187]; HDLBP (BioGRID) [PMID 36244648]; HECW2 (BioGRID) [PMID 24163370]; HNF4A (BIND) [PMID 14988562]; HNRNPA1 (IntAct) [PMID 11546873]; IFI16 (BioGRID) [PMID 31665637].
UPF3B interacts with ITGB3BP (IntAct) [PMID 16169070]; JAK1 (BioGRID) [PMID 36736316]; JUN (IntAct) [PMID 25609649]; KRAS (BioGRID) [PMID 34079125]; LAMP3 (BioGRID) [PMID 34079125]; LIN28A (IntAct) [PMID 34816099]; LYN (BioGRID) [PMID 34079125]; MAFB (BioGRID) [PMID 31822558]; MAGOH (IntAct/DIP/BioGRID) [PMID 16209946, 16601204, 18066079, 19410547, 19478851, 20479275 and 3 more]; MAGOHB (BioGRID) [PMID 35831314]; MCRS1 (BIND/IntAct/BioGRID/HPRD) [PMID 15231747]; MEPCE (BioGRID) [PMID 26344197]; MYC (BioGRID) [PMID 35013218]; MYCN (BioGRID) [PMID 35013218]; NAA40 (BioGRID) [PMID 33916271]; NASP (BioGRID) [PMID 35831314]; NCBP1 (IntAct/BioGRID/HPRD) [PMID 12093754, 18423201, 35831314]; NKAP (IntAct/BioGRID) [PMID 26496610]; NOMO1 (IntAct/BioGRID) [PMID 30021884]; NR2E1 (BioGRID) [PMID 26186194]; NXF1 (IntAct/BioGRID/HPRD) [PMID 11546873, 11546874, 12093754]; OGT (BioGRID) [PMID 32994395]; PARN (BioGRID/HPRD) [PMID 14527413, 35831314]; PCBP1 (BioGRID) [PMID 27684187]; PDP1 (HPRD) [PMID 14527413].
UPF3B interacts with PFN1 (BioGRID) [PMID 34079125]; PHB1 (BioGRID) [PMID 27025967]; PLEKHA4 (BioGRID) [PMID 31091453]; POLDIP3 (IntAct) [PMID 23084401]; PRKCSH (BioGRID) [PMID 35831314]; PYM1 (DIP/BioGRID) [PMID 19478851, 22939629, 35831314]; RAB2A (BioGRID) [PMID 34079125]; RAB3GAP1 (BioGRID) [PMID 35831314]; RAF1 (BioGRID) [PMID 36244648]; RBBP6 (HPRD) [PMID 18851979]; RBM25 (BioGRID) [PMID 35831314]; RBM8A (IntAct/DIP/BioGRID/HPRD) [PMID 11546873, 11546874, 12093754, 12718880, 16209946, 16452507 and 9 more]; RC3H1 (BioGRID) [PMID 30209976]; RC3H2 (BioGRID) [PMID 30209976]; RHOB (BioGRID) [PMID 34079125]; RLIM (IntAct/BioGRID) [PMID 28514442]; RMDN3 (BioGRID) [PMID 32877691]; RNPS1 (IntAct/BioGRID/HPRD) [PMID 11546874, 12093754, 16209946, 16601204, 22939629, 23084401 and 1 more]; RPL31 (BioGRID) [PMID 34079125]; RPS24 (BioGRID) [PMID 34079125]; RPS6 (BioGRID) [PMID 34079125]; SAP18 (IntAct/BioGRID) [PMID 23084401, 35831314]; SART1 (BioGRID) [PMID 22939629]; SEC61A1 (IntAct/BioGRID) [PMID 26496610]; SERBP1 (BioGRID) [PMID 28695742, 34079125].
UPF3B interacts with SLC25A11 (BioGRID) [PMID 26186194]; SLC4A8 (IntAct/BioGRID) [PMID 28514442]; SMG1 (IntAct/BioGRID) [PMID 16452507, 18256688, 35831314]; SMG5 (IntAct) [PMID 16601204]; SMG6 (BioGRID) [PMID 20930030, 35831314]; SNRNP70 (BioGRID) [PMID 29802200]; SNRPA1 (BioGRID) [PMID 22939629]; SOX2 (BioGRID) [PMID 34732716]; SQSTM1 (BioGRID) [PMID 33545068]; SRPK2 (BioGRID) [PMID 26167880]; SRRM1 (BioGRID/HPRD) [PMID 12093754, 35831314]; SRSF1 (IntAct/BioGRID) [PMID 23084401, 35831314]; STAU1 (BioGRID) [PMID 23125841, 30948266]; SUZ12 (BioGRID) [PMID 27634302]; TBK1 (BioGRID) [PMID 37506885]; THRAP3 (IntAct/BioGRID) [PMID 20123736, 35831314]; TOP2A (BioGRID) [PMID 22939629]; TRIM36 (BioGRID) [PMID 34079125]; TTC19 (BIND/IntAct/BioGRID/HPRD) [PMID 15231747]; UFL1 (BioGRID) [PMID 32807901]; UPF1 (BIND/IntAct/DIP/BioGRID/HPRD) [PMID 11163187, 12417715, 12723973, 14527413, 15680326, 16601204 and 11 more]; UPF2 (BIND/IntAct/DIP/BioGRID/HPRD) [PMID 11163187, 12093754, 12417715, 12718880, 14527413, 15004547 and 11 more]; UPF3A (IntAct/DIP/BioGRID/HPRD) [PMID 12417715, 14527413, 19503078, 35831314]; USP21 (IntAct/BioGRID) [PMID 19615732]; UTP20 (BioGRID) [PMID 26344197].
UPF3B interacts with VPS33A (BioGRID) [PMID 29778605]; WBP11 (BioGRID) [PMID 22939629]; WDHD1 (BioGRID) [PMID 35831314]; XPO1 (BioGRID) [PMID 26673895]; XRN1 (HPRD) [PMID 14527413]; XRN2 (BioGRID) [PMID 35831314]; YEATS4 (BioGRID) [PMID 26186194]; ZNF280A (IntAct/BioGRID) [PMID 28514442]; ZRANB1 (BioGRID) [PMID 35944360].
UPF3B is in a complex with ALYREF (CORUM) [PMID 1473001, 12093754]; CTIF (CORUM) [PMID 19648179]; DCP2 (CORUM) [PMID 14527413]; DDX39B (CORUM) [PMID 1473001]; EIF3B (CORUM) [PMID 19648179]; EIF4A3 (CORUM) [PMID 1473001, 16452507, 19648179]; EXOSC10 (CORUM) [PMID 14527413]; EXOSC2 (CORUM) [PMID 14527413]; EXOSC4 (CORUM) [PMID 14527413]; MAGOH (CORUM) [PMID 1473001, 16452507]; NCBP1 (CORUM) [PMID 19648179]; NCBP2 (CORUM) [PMID 19648179]; NXF1 (CORUM) [PMID 11546874, 12093754]; PARN (CORUM) [PMID 14527413]; RBM8A (CORUM) [PMID 1473001, 11546874, 12093754, 16452507]; RNPS1 (CORUM) [PMID 1473001, 11546874, 12093754]; SMG1 (CORUM) [PMID 16452507]; SRRM1 (CORUM) [PMID 1473001, 12093754]; UPF1 (CORUM) [PMID 11163187, 11546874, 14527413]; UPF2 (CORUM) [PMID 11163187, 11546874, 12093754, 14527413, 16452507]; UPF3A (CORUM) [PMID 11546874]; XRN1 (CORUM) [PMID 14527413]; XRN2 (CORUM) [PMID 14527413].